Organism: Bos taurus
Source: Gene Ontology annotations
Aspect: biological process
Evidence codes: IEA electronic annotation

Genes annotated directly (1):
- BGLAP (bone gamma-carboxyglutamate protein): involved in, IEA

Further genes annotated to more specific terms (1):
- POSTN (periostin)

GO term: response to vitamin K
Any process that results in a change in state or activity of a cell or an organism (in terms of movement, secretion, enzyme production, gene expression, etc.) as a result of a vitamin K stimulus.
Identifier: GO:0032571
Parent terms: is a response to vitamin; is a response to ketone
Child terms with annotated genes: cellular response to vitamin K (1)
